Mating projection tip
Homo sapiens, Enrichr library Jensen COMPARTMENTS

Set type: proteins located in a subcellular compartment
Resource: http://compartments.jensenlab.org/

Genes (19):
- PLEK (pleckstrin)
- MCF2 (MCF.2 cell line derived transforming sequence)
- SFTPA2 (surfactant protein A2)
- KLHL2 (kelch like family member 2)
- UBL4A (ubiquitin like 4A)
- DNM2 (dynamin 2)
- CLIP1 (CAP-Gly domain containing linker protein 1)
- SNCAIP (synuclein alpha interacting protein)
- MID2 (midline 2)
- ANK1 (ankyrin 1)
- RAP2B (RAP2B, member of RAS oncogene family)
- FUS (FUS DNA/RNA binding protein)
- STK24 (serine/threonine kinase 24)
- CDC42 (cell division cycle 42)
- FMN1 (formin 1)
- PAK1 (p21 (RAC1) activated kinase 1)
- ARF3 (ARF GTPase 3)
- FBXW7 (F-box and WD repeat domain containing 7)
- ITPR1 (inositol 1,4,5-trisphosphate receptor type 1)
